Organism: Rattus norvegicus
Source: Rat Genome Database, Mammalian Phenotype annotations

Genes whose perturbation gives this phenotype (1):
- Myo15a (myosin XVA): PMID:21479269

Phenotype: abnormal a-wave implicit time
anomaly in the time from the onset of light stimulus to the peak of the a-wave
Identifier: MP:0012038
Parent terms: is a abnormal ERG implicit time
